mmu-miR-5122
Mus musculus, Enrichr library TargetScan microRNA 2017

Set type: predicted targets of a microRNA
Resource: http://www.targetscan.org/

Genes (112):
Basp1, HIST2H2AA3, Rtl8b, Prex1, Traf3, Phldb3, Lrp8, Akt1, Arf5, Dlx2, Gstm4, Sox11, Nalf1, Steap4, Myod1, Tfap2b, Cacng7, Ptpn21, Rtl6, Sema6c, Pde4d, Fbxo2, Gng12, Wnt9b, Tssk6,
Mical2, Angptl7, Hoxb8, Tspan9, Tnni1, Ccdc71l, Kif21b, C8ORF4, Ppm1b, Sec14l2, Rictor, Mgst3, Zbtb7b, Capn11, HIST2H2AA4, Entpd1, Smurf1, Hmgxb3, Setd1b, Smarca2, Stum, Zfp827, Usf3, Septin1, Zfp516,
Zfp385b, Bfar, Celf4, Rasl10b, Ralgps2, Kcne5, Mrpl3, Olig1, Fgf18, Pnma8b, Tmem64, Rtl8a, Tlk2, Slc22a2, Xxylt1, Wnt7b, Ino80d, Zfp36l2, Wwc1, H6pd, Paqr8, a, Tcof1, Hoxb13, Otp,
Nell2, Anp32b, Tfdp1, Sdc4, Gprin1, Klrg1, Atxn7l1, Stox2, Gpt2, Cldn5, Thpo, Grin2b, SRRM5, Mllt3, Srf, Stxbp1, Dtna, Hemk1, Kmt5a, Atxn1, Cx3cl1, Sox12, Tsnax, Slc12a5, Slc26a1,
Arl4c, Dusp15, Grb10, Oaf, St8sia1, Fam76a, Wwc2, Vstm2l, Sost, Ucn, Syt1, Rarg
